Organism: Drosophila melanogaster
Source: FlyBase phenotype annotations (phenotypic class, or the anatomical structure affected)

Genes whose perturbation gives this phenotype (9):
- alpha-Spec (alpha Spectrin): α-Spec<lm88> (ectopic) PMID:17121810
- beta-Spec (beta Spectrin): β-Spec<em6> (ectopic) PMID:17121810; β-Spec<G0198> (ectopic) PMID:17121810; β-Spec<G0108> (ectopic) PMID:17121810; 2 more
- mmy (mummy): mmy<GA760> PMID:16277981; mmy<GA74> PMID:16277981
- PlexB (Plexin B): PlexB<KG00878> PMID:16672342
- ptc (patched): ptc<unspecified> PMID:15754211
- robo1 (roundabout 1): robo1<3> PMID:18273400; robo1<5> PMID:15755809; robo1<1> PMID:22245052; 1 more
- robo3 (roundabout 3): robo3<1> PMID:12526771; robo3<1> PMID:18273400
- sli (slit): sli<2> PMID:12526771
- tutl (turtle): tutl<01085> PMID:19686588

Phenotype: medial longitudinal fascicle
Longitudinal fascicle of the larval ventral nerve cord that is located close to the midline.
Identifier: FBbt:00005908
Parent terms: is a larval longitudinal connective
